basal protein localization
Mus musculus, Gene Ontology annotations

Any process in which a protein is transported to, or maintained in, basal regions of the cell.

Identifier: GO:0045175
Synonyms: basal protein localisation; establishment and maintenance of basal protein localization; establishment and maintenance of protein localization in basal part of cell
Parent terms: is a intracellular protein localization
Aspect: biological process
Evidence codes: IDA direct assay

Genes annotated directly (1):
- Nckap1 (NCK-associated protein 1): acts upstream of or within, IDA (occurs in embryo) PMID:16831833; IDA (occurs in extraembryonic visceral endoderm) PMID:16831833; IDA (occurs in neural tube) PMID:16831833
